protein auto-ADP-ribosylation
Gallus gallus, Gene Ontology annotations

The ADP-ribosylation by a protein of one or more of its own amino acid residues, or residues on an identical protein.

Identifier: GO:0070213
Synonyms: protein amino acid auto-ADP-ribosylation
Parent terms: is a post-translational protein modification
Aspect: biological process
Evidence codes: IBA biological aspect of ancestor; IEA electronic annotation; ISS sequence or structural similarity

Genes annotated directly (4):
- PARP11 (poly(ADP-ribose) polymerase family member 11): involved in, IBA; IEA
- PARP1 (poly(ADP-ribose) polymerase 1): involved in, IEA; ISS
- TIPARP (TCDD inducible poly(ADP-ribose) polymerase): involved in, IBA
- PARP12 (poly(ADP-ribose) polymerase family member 12): involved in, IBA; IEA

Genes annotated directly: involved in, IEA (6):
TNKS, PARP16, PARP6, PARP3, TNKS2, PARP8
